# PD135192

Organism: Homo sapiens
Source: Probes & Drugs

Targets (4):
- JAK1 (Janus kinase 1): covalent; biochemical pActivity 5.92
- JAK2 (Janus kinase 2): covalent
- JAK3 (Janus kinase 3): covalent; biochemical pActivity 6.27
- TYK2 (tyrosine kinase 2): covalent
